# cytoplasmic translational elongation through polyproline stretches

Organism: Saccharomyces cerevisiae S288C
Source: Gene Ontology annotations
Aspect: biological process
Evidence codes: IDA direct assay; IMP mutant phenotype

The successive addition of amino acid residues to a nascent polypeptide chain, proceeding through regions of multiple repeated proline codons, during protein biosynthesis in the cytoplasm.

Genes annotated directly (1):
- HYP2 (translation elongation factor eIF-5A): involved in, IDA PMID:23727016; IMP PMID:24923804

Identifier: GO:0097622
Parent terms: is a cytoplasmic translational elongation
